# ESCRT III complex

Organism: Mus musculus
Source: Gene Ontology annotations
Aspect: cellular component
Evidence codes: IBA biological aspect of ancestor; IEA electronic annotation; ISO sequence orthology; ISS sequence or structural similarity

A complex with membrane scission activity that plays a major role in many processes where membranes are remodelled - including endosomal transport (vesicle budding), nuclear envelope organisation (membrane closure, mitotic bridge cleavage), and cytokinesis (abscission).

Genes annotated directly (2):
- Chmp7 (charged multivesicular body protein 7): part of, ISS; IBA; IEA; ISO
- Chmp4b (charged multivesicular body protein 4B): part of, ISS; IBA; ISO

Genes annotated directly: part of, IBA (4):
- Chmp1b2 (charged multivesicular body protein 1B2)
- Chmp1a (charged multivesicular body protein 1A)
- Chmp4c (charged multivesicular body protein 4C)
- Chmp5 (charged multivesicular body protein 5)

Genes annotated directly: part of, IBA; IEA; ISO (5):
- Chmp1b (charged multivesicular body protein 1B)
- Chmp2a (charged multivesicular body protein 2A)
- Chmp2b (charged multivesicular body protein 2B)
- Chmp3 (charged multivesicular body protein 3)
- Chmp6 (charged multivesicular body protein 6)

Identifier: GO:0000815
Parent terms: is a ESCRT complex; is a membrane protein complex; part of endosome membrane
